syndromic X-linked intellectual disability Pilorge type
Mus musculus, Alliance of Genome Resources disease annotations

A syndromic X-linked intellectual disability characterized by global developmental delay with variably impaired intellectual development, speech delay, and behavioral abnormalities including autism spectrum disorder that has material basis in heterozygous or hemizygous mutation in the GLRA2 gene on chromosome Xp22.

Identifier: DOID:0070422
Synonyms: MRXSP; syndromic X-linked intellectual developmental disorder, Pilorge type
Parent terms: is a syndromic X-linked intellectual disability
Evidence codes: IEA electronic annotation

Associated genes (1):
- Glra2 (glycine receptor, alpha 2 subunit): implicated via orthology, IEA based on GLRA2 (Hsa)
